PMC10204300-12967 2023 4173 MOESM1 ESM.xlsx-m6A Regulator Regulated genes-ZC3H13 Up Genes
Homo sapiens, Enrichr library Rummagene signatures

Study: PMC10204300
Set type: gene sets mined from supplementary tables of open-access papers
Resource: https://rummagene.com/

Labelled up (18):
- ABHD14B (abhydrolase domain containing 14B)
- BMF (Bcl2 modifying factor)
- CCDC85A (coiled-coil domain containing 85A)
- COL24A1 (collagen type XXIV alpha 1 chain)
- DLC1 (DLC1 Rho GTPase activating protein)
- DSC2 (desmocollin 2)
- FGFRL1 (fibroblast growth factor receptor like 1)
- GALNT7 (polypeptide N-acetylgalactosaminyltransferase 7)
- IQGAP2 (IQ motif containing GTPase activating protein 2)
- MCF2 (MCF.2 cell line derived transforming sequence)
- NR3C2 (nuclear receptor subfamily 3 group C member 2)
- PCDHB13 (protocadherin beta 13)
- PCDHB8 (protocadherin beta 8)
- PDLIM3 (PDZ and LIM domain 3)
- RANBP2 (RAN binding protein 2)
- SESN3 (sestrin 3)
- TLR1 (toll like receptor 1)
- TSPAN7 (tetraspanin 7)
